Organism: Mus musculus
Source: singleCellBase
Tissue: Brain

Markers, PMID 31086315 (2):
Tfap2b, Phox2b

Markers, PMID 31315047 (2):
Dbh, Hand2

Markers, PMID 31315047 (6):
- Cyb561 (cytochrome b-561)
- Dbh (dopamine beta hydroxylase)
- Snap 25
- Stmn3 (stathmin-like 3)
- Syn2 (synapsin II)
- Tubb3 (tubulin, beta 3 class III)

Cell type: Noradrenergic cells, Brain
Subtypes: Noradrenergic neuronal cells
Papers: Proneural factors Ascl1 and Neurog2 contribute to neuronal subtype identities by establishing distinct chromatin landscapes | Conversion of Astrocytes and Fibroblasts into Functional Noradrenergic Neurons
